Gene set: vps34
Species: Homo sapiens
Database: Harmonizome dataset GeneRIF Biological Term Annotations
Set type: biological term
Association: gene-biological term associations from literature-supported statements describing functions of genes
Measurement: association by literature curation

Genes (16):
MTM1, BECN1, PIK3CG, IL7R, PRKD1, ITGB2, RAB5A, GNRHR, NRBF2, SGK3, UVRAG, RIC8A, DACT1, PIK3C3, PIK3R4, NCF4
